Relations of Homo sapiens FDPS in curated interaction databases, through Pathway Commons

FDPS interacts with ABCE1 (BioGRID) [PMID 25659154]; ABHD16A (IntAct/BioGRID) [PMID 32296183]; ACAA2 (BioGRID) [PMID 31536960]; ACTG1 (BioGRID) [PMID 35831314]; ACTN4 (BioGRID) [PMID 35831314]; ADSS2 (BioGRID) [PMID 22863883]; AGMAT (BioGRID) [PMID 31536960]; AHCY (BioGRID) [PMID 35831314]; AIFM3 (BioGRID) [PMID 26344197]; ALAS1 (IntAct/BioGRID) [PMID 28514442, 33961781]; ATPAF2 (IntAct/BioGRID) [PMID 28514442, 33961781]; ATXN1 (IntAct/BioGRID/HPRD) [PMID 16713569, 32814053]; BASP1 (BioGRID) [PMID 26344197]; BCAP31 (IntAct/BioGRID) [PMID 30021884]; BCL2L14 (IntAct/BioGRID) [PMID 30833792]; CCNF (BioGRID) [PMID 36114006]; CDC27 (IntAct/BioGRID) [PMID 28514442]; CFTR (IntAct) [PMID 36012204]; CHMP4C (BioGRID) [PMID 31586073]; CLIC4 (BioGRID) [PMID 26344197]; CLPP (IntAct/BioGRID) [PMID 28514442]; CREB3 (IntAct/BioGRID) [PMID 21516116, 31515488]; CTH (BioGRID) [PMID 26344197]; CUL3 (BioGRID) [PMID 35831314]; DDR1 (IntAct) [PMID 22057045].
FDPS interacts with DDX6 (BioGRID) [PMID 35831314]; DFFA (BioGRID) [PMID 35271311]; DHCR24 (BioGRID) [PMID 35271311]; DPH2 (BioGRID) [PMID 26344197]; DSP (BioGRID) [PMID 35831314]; EGFR (BioGRID) [PMID 23956138]; EIF4ENIF1 (IntAct/BioGRID) [PMID 19060904]; ENO1 (BioGRID) [PMID 35271311]; EPHX2 (BioGRID) [PMID 31536960]; FBXO43 (BioGRID) [PMID 34645483]; FGFR1 (BioGRID/HPRD) [PMID 12020352]; G6PD (BioGRID) [PMID 26344197]; GARS1 (BioGRID) [PMID 26344197]; GLDC (IntAct/BioGRID) [PMID 28514442, 33961781]; GPX1 (BioGRID) [PMID 31536960]; GRB2 (IntAct/BioGRID) [PMID 31980649]; GTF2I (BioGRID) [PMID 35831314]; H1-4 (BioGRID) [PMID 35831314]; HIBADH (BioGRID) [PMID 31536960]; HIF1AN (BioGRID) [PMID 31299612]; HNF4A (BIND) [PMID 14988562]; HNRNPA1 (BioGRID) [PMID 26344197]; HNRNPA1L2 (BioGRID) [PMID 26344197]; HNRNPA3 (BioGRID) [PMID 26344197]; HNRNPH1 (BioGRID) [PMID 26760575].
FDPS interacts with HSPA8 (BioGRID) [PMID 26344197, 27684187]; IDH1 (BioGRID) [PMID 22863883]; IGF1R (BioGRID) [PMID 26344197]; IMPDH2 (BioGRID) [PMID 31536960]; KBTBD4 (BioGRID) [PMID 33417871]; KRT18 (BioGRID) [PMID 35831314]; LILRB3 (IntAct) [PMID 26769854]; LRRK2 (IntAct) [PMID 31046837]; MAPT (IntAct) [PMID 35063084]; MCFD2 (BioGRID) [PMID 31536960]; MMAB (IntAct/BioGRID) [PMID 28514442]; MOV10 (BioGRID) [PMID 22658674]; MSN (BioGRID) [PMID 35831314]; MYC (BioGRID) [PMID 29467282]; NDUFAF5 (IntAct/BioGRID) [PMID 28514442, 33961781]; NME1 (BioGRID) [PMID 22863883]; NME2 (BioGRID) [PMID 22863883]; NMRAL1 (BioGRID) [PMID 31796584]; NPEPPS (BioGRID) [PMID 31536960]; NTRK1 (BioGRID) [PMID 25921289]; NUP88 (BioGRID) [PMID 35271311]; NXF1 (BioGRID) [PMID 22658674]; OTUB1 (IntAct) [PMID 26752685]; PABPC1 (BioGRID) [PMID 26344197]; PCYOX1 (IntAct/BioGRID) [PMID 28514442, 33961781].
FDPS interacts with PDSS1 (IntAct/BioGRID) [PMID 28514442, 33961781]; PDSS2 (IntAct/BioGRID) [PMID 28514442, 33961781]; PFN1 (BioGRID) [PMID 35271311]; PKM (BioGRID) [PMID 35271311]; PLAA (BioGRID) [PMID 26344197]; PLS3 (BioGRID) [PMID 22863883, 35831314]; PPME1 (BioGRID) [PMID 26499835]; PPP1R10 (BioGRID) [PMID 35831314]; PPP1R9B (BioGRID) [PMID 35271311]; PRKN (BioGRID) [PMID 35256949, 35509820]; PRNP (IntAct/BioGRID) [PMID 29791485]; PSMA4 (BioGRID) [PMID 35831314]; PSMC3 (BioGRID) [PMID 35831314]; PSMC6 (BioGRID) [PMID 35831314]; PSME1 (BioGRID) [PMID 35831314]; PSME4 (IntAct/BioGRID) [PMID 28514442, 33961781]; PYGM (BioGRID) [PMID 33961781]; RANBP1 (BioGRID) [PMID 35271311]; RMDN3 (BioGRID) [PMID 33961781]; RNF19B (IntAct/BioGRID) [PMID 32296183]; RPA1 (BioGRID) [PMID 35831314]; SEC13 (BioGRID) [PMID 35831314]; SEC31A (BioGRID) [PMID 26344197]; SEPHS1 (BioGRID) [PMID 26344197]; SERPINH1 (BioGRID) [PMID 35831314].
FDPS interacts with SLC30A2 (IntAct/BioGRID) [PMID 32296183]; SORD (BioGRID) [PMID 22863883]; SPARC (BioGRID) [PMID 31536960]; SSMEM1 (IntAct/BioGRID) [PMID 32296183]; STAMBP (BioGRID) [PMID 22863883]; TAGLN (IntAct) [PMID 32774160]; TALDO1 (BioGRID) [PMID 22863883]; TEX101 (IntAct/BioGRID) [PMID 30097533]; THOP1 (BioGRID) [PMID 35831314]; TIPARP (BioGRID) [PMID 35439318]; TPD52L2 (BioGRID) [PMID 35831314]; TRIM25 (BioGRID) [PMID 29117863]; TRIM28 (BioGRID) [PMID 29955894]; TRIM29 (BioGRID) [PMID 35831314]; TRIM67 (BioGRID) [PMID 36215168]; TSG101 (IntAct) [PMID 19549727]; TTC19 (IntAct/BioGRID) [PMID 28514442, 33961781]; TTC38 (BioGRID) [PMID 26344197]; TUFM (BioGRID) [PMID 35831314]; TXNDC5 (BioGRID) [PMID 35831314]; VCP (BioGRID) [PMID 35562734]; XPO1 (BioGRID) [PMID 26344197]; ZMPSTE24 (IntAct/BioGRID) [PMID 28514442, 33961781]; ZRANB1 (BioGRID) [PMID 35944360].